# type 2 neuromedin U receptor binding (GO:0031840)

Organism: Homo sapiens
Source: miEAA, GO Annotations indirect mature

microRNAs (2):
- hsa-miR-192-5p
- hsa-miR-215-5p
